Organism: Homo sapiens
Source: Enrichr library Cancer Cell Line Encyclopedia
Set type: genes highly expressed in a cancer cell line relative to other lines
Resource: https://portals.broadinstitute.org/ccle/home

Genes (161):
ABCA2, ACOT11, ADAMTSL3, AGAP11, AKAP10, ANXA9, ATF3, ATPAF2, AUH, BAIAP3, BICDL2, BMP5, BNIPL, C1orf210, C1QTNF6, C20orf202, C5AR1, CACNG4, CALCOCO1, CAPS, CASTOR3P, CCDC160, CCDC24, CDH5, CFAP206,
CHMP1B, CITED4, CLDN9, CNGA1, CNOT12, COL28A1, CRISP3, CSNK1D, CYP4F12, DEFB126, DMPK, DNAI4, DRG2, DTX2P1-UPK3BP1-PMS2P11, EGFR, EPB41L4A, EPB41L4A-DT, ERCC6L2-AS1, ESX1, ETV3, FAM194C, FBXL14, FER1L4, FOSB, GABRP,
GARIN4, GGT6, GRAMD1C, H2AC15, HCG4, IER2, IFT140, IGF2BP2-AS1, ITPKC, IVL, JUNB, KIAA0319L, KRT13, LINC00486, LLGL1, LOC100288198, LOC100505918, LOC100506272, LOC100506433, LOC100506559, LOC100507054, LOC100507186, LOC100507244, LOC100507675, LOC100652951,
LOC285423, LOC338862, LOC339975, LOC400655, LOC440993, LOC441869, LOC442028, LOC494558, LOC90246, LPP-AS2, LRATD1, LRRC37A3, LYPD3, MAP2K4, MCMDC2, MIEF2, MINK1, MIR205, MMP28, MPRIP, MUC16, MUC20, MUC3A, NADSYN1, NATD1,
NPEPPS, NPFFR2, NR4A1, OR7D2, P2RX2, PADI3, PCDH1, PCDHA9, PDGFD, PDZD7, PIERCE1, PIK3IP1, PKD1L2, PLD2, PLEKHG6, PLEKHS1, PP14571, PRB4, PRRG2, PRRT1, PRSS22, PSCA, PSG3, PSMG3-AS1, RAB11B,
RAB26, RHBDL2, RHOB, RIOK3, RXRA, SACK1B, SAGE1, SH3GLB2, SIRT5, SLC1A6, SLC25A25, SLC29A3, SLC30A8, SLCO6A1, SMIM5, SNCG, SOCS3, SPATA1, SPATA9, SPRR3, SREBF1, STX19, SUMF2, TINCR, TLR3,
TMEM44, TMEM53, TOM1L2, UPK2, UPK3B, VTCN1, YPEL3, ZDHHC12, ZER1, ZFP36, ZNF624

Gene list: KYSE30 OESOPHAGUS
